# small-subunit processome assembly

Organism: Sus scrofa
Source: Gene Ontology annotations
Aspect: biological process
Evidence codes: IBA biological aspect of ancestor; IEA electronic annotation

The aggregation, arrangement and bonding together of proteins and RNA molecules to form a small-subunit processome.

Genes annotated directly (3):
- ABT1 (activator of basal transcription 1): involved in, IBA
- PRKDC (protein kinase, DNA-activated, catalytic subunit): involved in, IEA
- XRCC5 (X-ray repair cross complementing 5): involved in, IEA

Identifier: GO:0034462
Synonyms: small subunit processome assembly; SSU processome assembly
Parent terms: is a protein-RNA complex assembly; part of cytosolic small ribosomal subunit assembly
